# tetrahydrofolate interconversion

Organism: Candida dubliniensis CD36
Source: Gene Ontology annotations
Aspect: biological process
Evidence codes: IEA electronic annotation

The chemical reactions and pathways by which one-carbon (C1) units are transferred between tetrahydrofolate molecules, to synthesize other tetrahydrofolate molecules.

Genes annotated directly (2):
- SHM1 (glycine hydroxymethyltransferase): acts upstream of or within, IEA
- SHM2 (glycine hydroxymethyltransferase): acts upstream of or within, IEA

Identifier: GO:0035999
Synonyms: folate cycle; folate transformations
Parent terms: is a one-carbon metabolic process; is a tetrahydrofolate biosynthetic process
